# organizer inducing center

Organism: Danio rerio
Source: ZFIN single-gene phenotypes, by affected structure or process
Aspect: zebrafish anatomy

The dorsal marginal region of the YSL where maternal dorsal determinants localize.  Participates in positioning the shield.

Genes whose perturbation gives this phenotype (2):
- nkd1 (NKD inhibitor of WNT signaling pathway 1): (increased width) AB + MO2-nkd1 ZDB-PUB-070813-31
- nkd2a (NKD inhibitor of WNT signaling pathway 2a): (increased width) AB + MO3-nkd2a ZDB-PUB-070813-31; (increased width) AB + MO2-nkd2a ZDB-PUB-070813-31

Identifier: ZFA:0001125
Synonyms: Nieuwkoop center
Parent terms: is a anatomical entity; is a portion of tissue; part of yolk syncytial layer
